Organism: Schizosaccharomyces pombe
Source: Gene Ontology annotations
Aspect: molecular function
Evidence codes: IBA biological aspect of ancestor

Genes annotated directly (2):
- gor1: enables, IBA
- gor2: enables, IBA

GO term: hydroxypyruvate reductase [NAD(P)H] activity
Catalysis of the reaction: (R)-glycerate + NAD(P)+ = 3-hydroxypyruvate + NAD(P)H + H+.
Identifier: GO:0016618
Parent terms: is a oxidoreductase activity, acting on the CH-OH group of donors, NAD or NADP as acceptor
